Organism: Mus musculus (genes given as human orthologs)
Source: Harmonizome dataset MPO Gene-Phenotype Associations
Set type: phenotype
Association: gene-phenotype associations from phenotyping studies of knockout mice
Measurement: association by various assays depending on phenotype

Genes (24):
SCUBE1, TBX10, MAN2B1, GRXCR1, OTOP1, HOXA1, NTRK3, EYA1, MYO7A, POU4F3, PAX2, BDNF, ARSA, NTF4, MYO6, SLC9A1, POU4F1, NTRK2, MCOLN3, TFAP2A, SLITRK6, GABRB3, ATF2, KCNJ10

Gene set: abnormal vestibular ganglion morphology
any structural anomaly of the group of neurons associated with the vestibular part of the eighth cranial nerve that are involved in equilibration (Mammalian Phenotype Ontology, MP_0002856)
Link: http://www.informatics.jax.org/searches/Phat.cgi?id=MP:0002856
